signet ring cell adenocarcinoma
Homo sapiens, Alliance of Genome Resources disease annotations

An adenocarcinoma that derives from epithelial cells originating in glandular tissue, which have signet ring appearance.

Identifier: DOID:3493
Synonyms: signet ring carcinoma; signet ring cell carcinoma
Parent terms: is a adenocarcinoma; is a Cystic, Mucinous, and Serous Neoplasms
Child terms with annotated genes: colon signet ring adenocarcinoma (1); Krukenberg carcinoma (1)
Evidence codes: IEP expression pattern

Associated genes (1):
- TFF1 (trefoil factor 1): marker, IEP PMID:18283638

Further genes annotated to more specific terms (2):
CD44, RUNX1
